Organism: Homo sapiens
Source: GenCC gene-disease validity submissions

Genes (1):
- RSPO4 (R-spondin 4): strong (autosomal recessive, Ambry Genetics); strong (autosomal recessive, Labcorp Genetics (formerly Invitae)) PMID:17041604 PMID:17186469; supportive (autosomal recessive, Orphanet) PMID:17914448; strong (autosomal recessive, PanelApp Australia) PMID:17041604 PMID:17914448; 1 more

Disease: nonsyndromic congenital nail disorder 4
Identifier: MONDO:0008798
